microRNA set: mRNA processing
Species: Mus musculus
Database: miEAA, miRPathDB GO Biological process mature

microRNAs (6):
- mmu-miR-33-5p
- mmu-miR-206-3p
- mmu-miR-100-3p
- mmu-miR-7085-3p
- mmu-miR-222-3p
- mmu-miR-874-3p
